Organism: Homo sapiens
Source: GenCC gene-disease validity submissions

Genes (1):
- PRF1 (perforin 1): definitive (autosomal recessive, ClinGen) PMID:7972104 PMID:10583959; strong (autosomal recessive, Labcorp Genetics (formerly Invitae)) PMID:1156555 PMID:14757862; strong (autosomal recessive, PanelApp Australia) PMID:19487666

Disease: familial hemophagocytic lymphohistiocytosis 2
Identifier: MONDO:0011337
